Transcription factor: MXD4 (MAX dimerization protein 4)
Species: Homo sapiens
Database: ChEA3 tissue library, brain
Content: genes co-expressed with the factor in samples of this tissue

Co-expressed genes (300):
DAB2IP, TLE5, MTSS2, CIC, ATN1, GRIN2C, SBF1, TSPAN9, ACAP3, FKBP8, TNXB, SKI, CRTC1, NISCH, GRINA, CADM4, MAPK8IP3, PKD1, LCN8, KLC2, GRM4, PIP5K1C, PPP2R5B, GABRD, AJM1,
BTBD2, TLE2, PRR35, NRXN2, SLC22A31, USF2, GABRA6, STMN3, GRK2, ABTB1, CBLN3, DNAJB2, ARHGAP23, SHISA8, NXPH3, MDGA1, SPOCK2, KCNC1, SCRT1, NFIX, PRRT2, KCNC3, TUBB4A, GDI1, ANAPC2,
CD81, MINK1, TMEM151B, SCAF1, IQSEC3, AGAP3, PLK5, SAMD14, SEMA3G, SLC8A2, ITM2B, GNG13, ZNF358, SNRNP70, CAMKK2, CACNG7, MCF2L, AVPR2, PDIA2, KIFC2, HID1, CLSTN3, FAM131B, SLC22A17, RALGDS,
SH3GLB2, ARHGEF17, MAPK8IP2, WBP2, IRF2BP1, EEF1A2, CBX7, PRRC2A, FAT2, GPR162, CDH22, GNB1, SUN2, CLDN9, RP5-1187M17.10, AC000078.5, KCTD2, RHOB, LRRC4B, BRSK1, RPS6KA4, RGS11, PTPA, TMCC2, PPFIA4,
ADAM11, IL16, CSDC2, MAPK8IP1, APBB1, NPDC1, ZC3H7B, GNAS, MTCL2, CAMTA2, CHRD, ARHGEF25, TOM1L2, BRSK2, TNK2, PKD1P1, INTS1, SCN1B, NPTX1, DLG4, PHYHIP, CHGB, CLIP2, GSK3A, CEP170B,
GGT7, PSAP, HPCAL1, MTCL1, IGSF8, UPF1, EVI5L, RBFOX3, CHN2, TEF, NLGN2, PPP1R9B, PLEKHM2, AP2A1, TLR9, PLCH2, TMEM259, CLSTN1, USP20, ATP1A1, SRCIN1, ABCA2, HCN2, TAOK2, ALDOC,
ABHD17A, PDZD4, ADGRL1, NDRG2, ABLIM1, ABHD8, SYNGR1, SREBF2, CLIP3, MEF2D, PANX2, LMAN1L, BSG, CTIF, PRR36, THRA, NR1D1, MAPRE3, GOLGA7B, AC255361.1, TPCN1, RUSC2, DUSP8, ATP6AP1, KNDC1,
SCAMP5, PLEKHG5, CPLX2, APLP1, FAIM2, HR, ATP1A3, CLCN7, KCNK9, CDC42BPG, TMEM132A, CTSF, TMEM63C, TMEM240, MLLT6, NUCB1, FAM131C, ATP6V1G2, CNTNAP1, RP11-216L13.21, LMTK1, AP2A2, PRRT1, TIAM1, MT-ND1,
RP11-5A19.5, SLC12A5, PVALB, STX1B, NACC2, KLF13, FXYD1, ASPNAT, TNFSF12, PCP2, PNPLA6, MGRN1, MLF2, BCL6, NYAP1, NDRG4, PRR12, MAP4, KIF1A, RP11-958N24.1, TOLLIP, ZIC1, SNN, FASN, MIB2,
MEGF8, RAB1B, ZER1, GIT1, NHERF2, CLPTM1, BEGAIN, NAPA, ABLIM3, LMTK3, PYGB, CAMK2B, CADM3, INPP5J, RHBDL1, DGCR2, ATP1B2, DVL1, HDAC5, ZMIZ2, KLHDC3, MAP3K10, PITPNM1, TNS2, ATXN7L3,
ARHGEF2, STXBP1, GNA11, PPP1R12C, RUSF1, MT-ND4L, FOXO4, SLC25A23, TMEM59L, FBXO31, SSH3, MTCH1, FBXL16, SNCB, SHANK1, PRKACA, UBALD1, REEP2, ATP6V0E2, ABCA3, ZBTB4, IQSEC2, CPLX1, IDUA, DOC2B,
SPTBN2, KCNQ2, SPOCK1, ADD1, TRIM3, ZFYVE28, GAS2L1, TP53INP2, APC2, FBXW5, WSCD2, PPFIA3, ARHGEF10L, ROGDI, MT-ND2, SPTB, PER1, UNC5A, MICAL2, YPEL3, KCNJ9, SEZ6L2, CASP12, CIRBP, SYN1
